T-cell/histiocyte rich large B-cell lymphoma
Homo sapiens, DisGeNET, all sources

UMLS: C1321547
Class: Neoplastic Process

Score below 0.1, mostly text-mined (28):
NOS1, NOS2, CCND1, BCL2, BCL6, MS4A1, TNFRSF8, EPHB2, ETFA, EZH2, ICAM1, JCHAIN, BORCS8-MEF2B, CXCL9, MME, MT2A, MUC1, MYC, POU2F2, MAPK1, REL, SDC1, SLC22A2, STAT3, TXN,
KRT20, PDCD1LG2, MEF2B
